GO term: regulation of TORC2 signaling
Species: Mus musculus
Database: Gene Ontology annotations
Description: Any process that modulates the frequency, rate or extent of TORC2 signaling.
Identifier: GO:1903939
Synonyms: regulation of TORC2 signal transduction
Parent terms: is a regulation of TOR signaling
Regulates: regulates TORC2 signaling
Child terms with annotated genes: negative regulation of TORC2 signaling (4); positive regulation of TORC2 signaling (8)
Aspect: biological process
Evidence codes: IDA direct assay

Genes annotated directly (1):
- Armh4 (armadillo-like helical domain containing 4): involved in, IDA PMID:25418727

Further genes annotated to more specific terms (12):
Akt1, Deptor, Ep300, Gsk3b, Mtor, Nckap1l, Otud5, Otud7b, Rps6kb1, Sik3, Tbk1, Usp9x
